# TG(18:3(9Z,12Z,15Z)/22:5(7Z,10Z,13Z,16Z,19Z)/20:4(8Z,11Z,14Z,17Z))

Organism: Homo sapiens
Source: Harmonizome dataset HMDB Metabolites of Enzymes
Set type: metabolite
Association: protein-metabolite associations by manual literature curation
Measurement: association by literature curation

Genes (34):
- APOA1 (apolipoprotein A1)
- APOA4 (apolipoprotein A4)
- APOA5 (apolipoprotein A5)
- APOB (apolipoprotein B)
- APOC3 (apolipoprotein C3)
- APOE (apolipoprotein E)
- CD36 (CD36 molecule (CD36 blood group))
- CEL (carboxyl ester lipase)
- CES1 (carboxylesterase 1)
- CETP (cholesteryl ester transfer protein)
- CPT1A (carnitine palmitoyltransferase 1A)
- CPT1B (carnitine palmitoyltransferase 1B)
- CPT2 (carnitine palmitoyltransferase 2)
- DGAT1 (diacylglycerol O-acyltransferase 1)
- DGAT2 (diacylglycerol O-acyltransferase 2)
- LIPA (lipase A, lysosomal acid type)
- LIPC (lipase C, hepatic type)
- LIPE (lipase E, hormone sensitive type)
- LIPF (lipase F, gastric type)
- LIPG (lipase G, endothelial type)
- LPL (lipoprotein lipase)
- MGLL (monoglyceride lipase)
- MOGAT1 (monoacylglycerol O-acyltransferase 1)
- MOGAT2 (monoacylglycerol O-acyltransferase 2)
- MOGAT3 (monoacylglycerol O-acyltransferase 3)
- MTTP (microsomal triglyceride transfer protein)
- P4HB (prolyl 4-hydroxylase subunit beta)
- PLB1 (phospholipase B1)
- PNLIP (pancreatic lipase)
- PNLIPRP1 (pancreatic lipase related protein 1)
- PNLIPRP2 (pancreatic lipase related protein 2 (gene/pseudogene))
- PNPLA3 (patatin like domain 3, 1-acylglycerol-3-phosphate O-acyltransferase)
- PNPLA4 (patatin like domain 4, phospholipase and triacylglycerol lipase)
- SLC27A1 (solute carrier family 27 member 1)

Link: http://www.hmdb.ca/metabolites/HMDB55339
